Ank2
Mus musculus, miEAA, miRTarBase mature

microRNAs (13):
mmu-miR-149-5p, mmu-miR-9-5p, mmu-miR-466i-5p, mmu-miR-15a-5p, mmu-miR-466k, mmu-miR-541-5p, mmu-miR-466l-5p, mmu-miR-324-3p, mmu-miR-425-5p, mmu-miR-466d-5p, mmu-miR-34b-5p, mmu-miR-26a-5p, mmu-miR-223-3p
